Organism: Homo sapiens
Source: Enrichr library DisGeNET
Set type: genes associated with a disease
Resource: https://www.disgenet.org

Genes (37):
MME, BCL2, DDR1, HLA-DQB1, HLA-DPB1, CD34, HLA-DQA1, KNG1, HSPB1, KMT2A, CDR3, TFRC, ETV6, MS4A1, TRBV20OR9-2, KRT20, SNAP25, RUNX1, TMED2, CHP1, HLA-C, CD38, PBX1, TPPP, GJA8,
B2M, IL10, HSPB2, DLL1, CD19, HSPB3, DDX41, VPREB1, PSMB6, CD9, NRSN1, YY1

Set: Common acute lymphoblastic leukemia
